Organism: Mus musculus
Source: TargetScan Mouse
Method: predicted from conserved seed matches in 3' UTRs; 8mer sites are usually the strongest, then 7mer-m8 and 7mer-A1

Predicted targets whose best site is 7mer-1a (326):
2510009E07Rik 9330159F19Rik Acvr1 Adgrl2 Afap1 Aff4 Akap12 Akap6 Amer2 Ano1 Ano5 Antxr1 Apba1 Apc App Arap2 Arhgap20 Arhgap29 Arhgap44 Arhgef3 Arih1 Atf2 B3gnt2 Baz1b Bcl2l11
Bhlhe40 Bicral Bmp2k Bmpr1a Bmpr2 Brf2 Btaf1 Btf3l4 Casp8ap2 Cbx8 Ccar2 Ccna2 Ccny Cd44 Cdc14b Cdc73 Cdk17 Cecr2 Cftr Cilk1 Clock Clspn Cnbp Cnksr3 Cnnm4
Commd1b Coro1c Creb1 Crebbp Crispld1 Crk Crtc3 Ctbp2 Cul1 Cul3 Cul5 Cux2 Cyfip1 Cyp51 Dagla Dcaf6 Dcbld2 Dclk3 Dcun1d4 Dek Dgat2 Dkk3 Dlgap2 Dll4 Dnal1
Dnali1 Dock1 Dock11 Dop1a Dot1l Dpp6 Eea1 Efnb1 Efs Eif4a1 Elavl1 Elf2 Elovl2 Eml5 Emp2 Eps15l1 Eps8 Erbb4 Exo1 Fa2h Fam199x Fam43a Fbxo28 Fbxo34 Fbxo38
Fbxo45 Fgf13 Fgf7 Fnbp4 Fosl2 Foxj3 Frmd3 Fzd3 Gas1 Gbx1 Gdap2 Gin1 Gls Golga2 Gpr45 Grhl1 Grhl3 Grin2a Grin3a Grk5 Hacd2 Herc2 Hhip Hip1 Hipk2
Hivep1 Hmgb1 Hmgb2 Hmgcr Hmgxb4 Hnrnpa1 Hnrnpd Id1 Idh2 Ier5 Igf1r Ireb2 Itfg1 Itga3 Itga6 Itm2b Itm2c Jup Kbtbd2 Kctd12 Kif5c Klf10 Klhdc2 Klhl3 Kmt2e
Kras Lamb1 Lhx5 Lmo3 Lrrcc1 Lysmd3 Mafg Mamdc2 Man1a2 Map2k3 Map3k5 Marchf1 Mecom Med12 Med6 Mga Mindy2 Mmab Mnx1 Mospd2 Msantd2 Mtf1 Mycbp2 Naa25 Nasp
Nbeal1 Ncam2 Nfyb Nktr Nkx2-9 Nlgn1 Nme1-nme2 Nme2 Nolc1 Notch3 Npr3 Nrp1 Nsd1 Nudt4 Nup153 Nup160 Opa1 Otud3 Pacrg Patl1 Pawr Pde10a Pdha1 Pdzd8 Pdzrn3
Pex5l Phactr1 Phactr4 Pja2 Plekha6 Plxna4 Pou3f4 Ppp1r10 Ppp1r2 Ppp1r3f Prdm11 Prickle2 Ptms Qser1 Rab11b Rab6b Rab8b Rad21 Rap1b Rasgef1a Raver2 Rbmx Rcan2 Rel Rhot1
Rif1 Rlf Rnf11 Rnf149 Rnf152 Rnf24 Rnf34 Rorb Rprd1b Rsf1 Samd12 Sass6 Sbf2 Sbno1 Scai Scamp1 Selenok Septin9 Sez6l Slain2 Slc18a2 Slc1a2 Slc23a2 Slc25a16 Slc25a46
Slc34a2 Slc38a1 Slc39a10 Slc4a4 Slc6a17 Slc8a1 Slitrk3 Slk Smarca5 Smarcad1 Smo Smoc1 Socs6 Sorl1 Sp1 Sp2 Spindoc Spry1 Srsf1 St6gal2 Stat3 Stk24 Stk4 Stk40 Stxbp5l
Sub1 Syf2 Syngr3 Syt14 Syvn1 Taf4b Tafa1 Tafa5 Tanc2 Tbc1d4 Tcf20 Tcf3 Tfap2b Tgfb3 Thap12 Thrb Tial1 Timm23 Tm4sf4 Tmem178 Tmem259 Tmem39a Tmem53 Tns3 Trpm7
Tsc22d2 Ttbk2 Twist1 Ube2f Ubxn7 Unc119b Usf3 Usp7 Vldlr Vstm2b Wasf3 Xkr7 Xpo1 Yy1 Zbtb16 Zbtb39 Zbtb49 Zfp236 Zfp292 Zfp319 Zfp384 Zfp644 Zfp652 Zfyve16 Zmiz1
Zmym4

Predicted targets whose best site is 7mer-m8 (214):
4833439L19Rik Abhd17c Acsl3 Acvr2a Adamtsl1 Adgra3 Aff2 Ankrd12 Ankrd50 Aopep Appbp2 Arfgef3 Arhgap35 Arhgap5 Azin1 Bcl11b Bhlhe22 Birc6 Cbx5 Ccdc85a Ccnt2 Cebpa Cggbp1 Chd4 Chic2
Clcf1 Clip3 Cnot2 Col3a1 Cpsf6 Crebrf Csnk2a1 Csrnp3 Cxxc4 Dcaf10 Dcun1d3 Dgkd Dhx40 Dlc1 Dmrt1 Dmrt2 Dock4 Dusp4 Dyrk3 Efnb2 Eif3a Eif4g2 Elovl7 Epb41 Etf1
Ets1 Fam117a Fbxl14 Fkbp5 Flrt3 Foxf2 Foxp2 Fstl1 Gabrb1 Gad1 Gatad2a Gclm Gdf11 Gja1 Gpc1 Gpc6 Gprin3 Gria1 Hcn1 Hgf Hipk1 Hnrnpr Ice1 Ifitm10 Ikzf2
Il1rapl1 Ing3 Insig1 Jade2 Kansl1 Kat6a Kcns2 Kctd3 Kctd4 Kdsr Khdrbs1 Kif1b Klf12 Klf4 Kpna3 Kpna6 Larp1 Lcor Lhx8 Lpar6 Lrfn1 Lurap1l Lzts3 Macir Magi1
Map4 Mapre2 Mbnl1 Med13 Megf9 Meis2 Mllt6 Mosmo Msl2 Myh10 Nampt Nectin1 Nfia Nfib Nhs Nipbl Nkrf Nlk Nol4 Npat Ntrk3 Nucks1 Orc4 Otud1 Pan3
Papola Pcgf3 Pdgfc Phf2 Phip Pik3c2g Pnrc1 Pou3f3 Ppp6c Prdm12 Proser1 Prpf38b Ptpre Pura Qki R3hdm1 Rab39b Ralgps1 Rap2c Rapgef5 Rapgefl1 Rbm12b2 Rbm24 Rbm26 Rbpj
Rbsn Rc3h1 Retreg3 Rfx3 Rhoq Rimklb Rims1 Rnf111 Rnf13 Rpl35a Rps6ka3 Rps6kb1 Saal1 Satb1 Sema3c Sema6d Septin11 Sh3pxd2a Shank2 Siah1a Sik3 Slc25a24 Slc25a53 Slc4a3 Slc71a2
Snrk Snrnp40 Snx29 Sox4 Sp9 Ssh2 St8sia2 Stag1 Stx12 Stx16 Syt11 Taf1 Taok1 Tectb Thap1 Tln2 Trpc7 Ube2d2a Ube2e2 Ube2w Ube3a Ube4a Ubr3 Unc5d Usp15
Vbp1 Vps13b Wac Xirp2 Xpr1 Zbtb1 Zbtb20 Zbtb38 Zdhhc9 Zfand3 Zfp532 Zfp592 Zfp740 Zmynd11

Predicted targets whose best site is 8mer (194):
Gramd4, Vcpip1, Trim63, Prr12, Adamts2, Bltp1, Anks1b, Rnf144a, Carmil3, Tie1, Slc6a5, Tusc3, Lrp6, Wapl, Pcdh7, Jph1, Mex3a, Usp34, Taf3, Npy1r, Ess2, Ano4, Prkaa1, Cps1, Strbp,
Zbtb22, Gas2, Kif11, Plekhg5, Zfpm2, Kctd15, Nrxn1, Grin2b, Tet3, Cdk1, Sgo2a, Wee1, Stt3a, Tut4, Dhx33, Msx2, Ank3, Edem3, Zfp697, Nek10, Prrc2a, Btbd7, Xpo7, Cdin1, Ddx6,
Gtf2i, Rybp, Atrn, Elf1, Srsf5, Mitf, Rnf2, Itch, Ddhd1, Slc26a7, Grm1, Socs5, Gm16223, Col11a1, Trh, Cplx2, Ebf1, Mgat4a, Dcc, Klhl15, Eif4g3, Zfp521, Arhgef33, Esrp1, Ints13,
Iqsec2, Pdap1, Ndufb11, Mtss1, Itgb1bp2, Mier1, Agap1, Cltrn, Tet2, Id2, Nbea, Tmem168, Ptch1, Cnot6, Slmap, Gfra1, Cic, Nexmif, Psip1, Rras2, Jph3, Kif22, Gabre, Rab2a, Nmral1,
Met, Klf3, Skil, Cemip2, Ppp2r5e, Adgrl1, Pik3r1, Hoxa9, Sephs1, Lef1, Chtop, Pard6b, Cacna1c, Dmtf1, Slc6a8, Scaf8, Slamf1, Sdhaf3, Filip1l, Ptbp3, Ubr1, Mdfic, Ubn1, Qrfprl, Gca,
Gtf2a1, Mrps18c, Osbpl3, Cnot7, Plcd4, Hook3, Nr5a2, Tbc1d15, Grm8, Pnn, Ptp4a1, Sp4, Ubr5, Scn7a, Dhx35, Gtf2e1, Ppp1r14c, Gemin2, Med14, Ncoa2, Dnajc27, Asxl2, Zfhx3, Lrrc4, Zbtb18,
Ccr2, Lzts2, Ccnk, Ntn1, Ska2, Fgfr2, Wnt5a, Mindy3, Mphosph9, Nkain2, Epb41l1, Cwc22, Grm5, Cspg4b, Tns1, Spred1, Armc1, Ppp4r3b, Arid4b, Srpk1, Eif1, Gna11, Homer2, Zswim4, Nfkbia,
Fbxo31, Zkscan3, Ptchd4, Pds5b, Chd2, Nova1, Adamts3, Jag2, Fam107b, Cd2ap, Nr2f2, Unc80, Kat6b, Rsrp1, Pbx1, Sorbs1, Med13l, Mex3c, R3hdm2

microRNA family: miR-381-3p/539-3p
